microRNA set: tRNA splicing via endonucleolytic cleavage and ligation
Species: Mus musculus
Database: miEAA, miRPathDB GO Biological process mature

microRNAs (3):
mmu-miR-369-3p, mmu-miR-374b-5p, mmu-miR-874-3p
